Structure: dermis
Species: Danio rerio
Database: Alliance of Genome Resources curated wild-type expression
Description: A collagenous layer of the skin subjacent to the epidermis and covering the hypodermis. It contains various types of cells (e.g. fibroblasts, pigment cells, nerve, blood vessels and scales.
Identifier: ZFA:0001119
Parent terms: is a anatomical entity; is a multi-tissue structure; part of integument
Child terms with annotated genes: dermal superficial region (48); collagenous dermal stroma (1); scale primordium (3)
Aspect: zebrafish anatomy

Genes expressed here (33):
- anxa11b (annexin A11b): (Adult, RT-PCR) PMID:22421042
- anxa1a (annexin A1a): (Adult, RT-PCR) PMID:22421042
- anxa1b (annexin A1b): (Adult, RT-PCR) PMID:22421042
- anxa2a (annexin A2a): (Adult, RT-PCR) PMID:22421042
- anxa6 (annexin A6): (Adult, RT-PCR) PMID:22421042
- aqp1a.1 (aquaporin 1 (Colton blood group) a, tandem duplicate 1): (Larval:Protruding-mouth, RNA in situ) PMID:20739606
- asip1 (agouti signaling protein 1): (Adult, RNA in situ) PMID:25469713
- cby1 (chibby 1, beta catenin antagonist): (Adult, RT-PCR) PMID:33131181
- ccdc80l1 (coiled-coil domain containing 80 like 1): (Pharyngula:Prim-5, RNA in situ) PMID:22384085; (Hatching:Long-pec, RNA in situ) PMID:22384085; 1 more
- col12a1a (collagen, type XII, alpha 1a): (Larval:Days 14-20, RT-PCR) PMID:21191402; (Juvenile:Days 45-89, RT-PCR) PMID:21191402; 6 more
- col14a1a (collagen, type XIV, alpha 1a): (Adult, RT-PCR) PMID:21191402; (Larval:Days 14-20, RT-PCR) PMID:21191402; 5 more
- col15a1b (collagen, type XV, alpha 1b): (Larval:Days 14-20, RT-PCR) PMID:21191402; (Juvenile:Days 45-89, RT-PCR) PMID:21191402; 5 more
- col16a1 (collagen, type XVI, alpha 1): (Larval:Days 7-13, RT-PCR) PMID:21191402; (Larval:Days 14-20, RT-PCR) PMID:21191402; 5 more
- col18a1a (collagen type XVIII alpha 1 chain a): (Pharyngula:Prim-5, RT-PCR) PMID:21191402; (Larval:Day 6, RT-PCR) PMID:21191402; 14 more
- col19a1 (collagen, type XIX, alpha 1): (Larval:Days 7-13, RT-PCR) PMID:21191402; (Larval:Days 21-29, RT-PCR) PMID:21191402; 14 more
- col1a1a (collagen, type I, alpha 1a): (Pharyngula:Prim-15, RT-PCR) PMID:21191402; (Pharyngula:High-pec, RT-PCR) PMID:21191402; 15 more
- col1a1b (collagen, type I, alpha 1b): (Pharyngula:High-pec, RT-PCR) PMID:21191402; (Hatching:Long-pec, RT-PCR) PMID:21191402; 14 more
- col1a2 (collagen, type I, alpha 2): (Adult, RT-PCR) PMID:21191402; (Larval:Days 7-13, RT-PCR) PMID:21191402; 8 more
- col4a6 (collagen, type IV, alpha 6): (Larval:Protruding-mouth, RNA in situ) PMID:41092388
- col5a1 (collagen type V alpha 1 chain): (Larval:Day 4, RT-PCR) PMID:21191402; (Larval:Day 6, RT-PCR) PMID:21191402; 14 more
- col6a1 (collagen, type VI, alpha 1): (Pharyngula:Prim-15, RT-PCR) PMID:21191402; (Larval:Protruding-mouth, RT-PCR) PMID:21191402; 8 more
- col6a2 (collagen, type VI, alpha 2): (Juvenile:Days 45-89, RT-PCR) PMID:21191402; (Juvenile:Days 30-44, RT-PCR) PMID:21191402; 5 more
- eda (ectodysplasin A): (Larval:Days 21-29, RNA in situ) PMID:30014845; (Larval:Days 7-13, RNA in situ) PMID:30014845; 1 more
- edar (ectodysplasin A receptor): (Larval:Days 21-29, RNA in situ) PMID:30014845; (Larval:Days 7-13, RNA in situ) PMID:30014845; 1 more
- emilin1b (elastin microfibril interfacer 1b): (Pharyngula:Prim-5, RNA in situ) PMID:18095348
- emilin2a (elastin microfibril interfacer 2a): (Pharyngula:Prim-5, RNA in situ) PMID:18095348
- hpdb (4-hydroxyphenylpyruvate dioxygenase b): (Larval:Days 14-20, RNA in situ) PMID:35013168
- mc2r (melanocortin 2 receptor): (Adult, RT-PCR) PMID:41639367
- ndst3 (N-deacetylase/N-sulfotransferase (heparan glucosaminyl) 3): (Larval:Protruding-mouth, RNA in situ) PMID:25767878
- runx1 (RUNX family transcription factor 1): (Pharyngula:Prim-15, RNA in situ) PMID:17108004; (Hatching:Long-pec, RNA in situ) PMID:17108004
- runx2b (RUNX family transcription factor 2b): (Larval:Days 14-20, RNA in situ) PMID:35013168
- tmem218 (transmembrane protein 218): (Adult, RT-PCR) PMID:35137054
- vim (vimentin): (Adult, immunohistochemistry) PMID:9860133

Further genes annotated to more specific terms (45):
acp5a, dpt, gpr132b, tnfrsf1b, cnnm2a, alpl, tnfrsfa, ihha, ctsk, fgfr1a, cnnm2b, chs4, dcst1, znf687a, egf, gpr132a, znf687b, kcnj10a, pmaip1, slc12a3, runx2a, bmp2b, bglap, bmp4, bmp2a,
chs1, tnfsf11, dlx5a, plin6, trpm6, csf1ra, gapdh, sp7, bmp16, mmp9, mir214a, csf1rb, arl15b, acp5b, twist3, nfatc1, mmp2, sema4d, tnfrsf11b, twist2
